GO term: positive regulation of hippo signaling
Species: Rattus norvegicus
Database: Gene Ontology annotations
Description: Any process that activates or increases the frequency, rate or extent of hippo signaling.
Identifier: GO:0035332
Synonyms: positive regulation of hippo signaling pathway
Parent terms: is a regulation of hippo signaling; is a positive regulation of intracellular signal transduction
Regulates: positively regulates hippo signaling
Aspect: biological process
Evidence codes: IBA biological aspect of ancestor; IEA electronic annotation; ISO sequence orthology; ISS sequence or structural similarity

Genes annotated directly (7):
- Aars1 (alanyl-tRNA synthetase 1): involved in, ISS; IEA; ISO
- Coro7 (coronin 7): involved in, IBA; ISO
- Ptpn14 (protein tyrosine phosphatase, non-receptor type 14): involved in, IBA
- Ptpn21 (protein tyrosine phosphatase, non-receptor type 21): involved in, IBA
- Sox11 (SRY-box transcription factor 11): involved in, ISS; IEA; ISO
- Stk3 (serine/threonine kinase 3): acts upstream of or within, ISO
- Stk4 (serine/threonine kinase 4): acts upstream of or within, ISO

Genes annotated directly: involved in, ISO (7):
- Arrdc3 (arrestin domain containing 3)
- Dlg5 (discs large MAGUK scaffold protein 5)
- Map4k4 (mitogen-activated protein kinase kinase kinase kinase 4)
- Prpf4b (pre-mRNA processing factor 4B)
- Sfn (stratifin)
- Tial1 (Tia1 cytotoxic granule-associated RNA binding protein-like 1)
- Ywhae (tyrosine 3-monooxygenase/tryptophan 5-monooxygenase activation protein, epsilon)
